Organism: Homo sapiens
Source: Enrichr library Rummagene kinases
Set type: gene sets mined from supplementary tables of open-access papers
Resource: https://rummagene.com/

Genes (50):
- AKT3 (AKT serine/threonine kinase 3)
- ARID2 (AT-rich interaction domain 2)
- AXIN1 (axin 1)
- BCL2 (BCL2 apoptosis regulator)
- BIRC3 (baculoviral IAP repeat containing 3)
- BRIP1 (BRCA1 interacting DNA helicase 1)
- CCND1 (cyclin D1)
- CDK6 (cyclin dependent kinase 6)
- CHEK1 (checkpoint kinase 1)
- CSF1R (colony stimulating factor 1 receptor)
- CYLD (CYLD lysine 63 deubiquitinase)
- DOT1L (DOT1 like histone lysine methyltransferase)
- EGR1 (early growth response 1)
- ERCC2 (ERCC excision repair 2, TFIIH core complex helicase subunit)
- EZH2 (enhancer of zeste 2 polycomb repressive complex 2 subunit)
- FANCL (FA complementation group L)
- FH (fumarate hydratase)
- FOXO3 (forkhead box O3)
- GNA11 (G protein subunit alpha 11)
- HBA1 (hemoglobin subunit alpha 1)
- HBA2 (hemoglobin subunit alpha 2)
- HDAC7 (histone deacetylase 7)
- IGF1R (insulin like growth factor 1 receptor)
- INPP5D (inositol polyphosphate-5-phosphatase D)
- JUN (Jun proto-oncogene, AP-1 transcription factor subunit)
- KMT2C (lysine methyltransferase 2C)
- MAF (MAF bZIP transcription factor)
- MCL1 (MCL1 apoptosis regulator, BCL2 family member)
- MGMT (O-6-methylguanine-DNA methyltransferase)
- MSH6 (mutS homolog 6)
- MTHFR (methylenetetrahydrofolate reductase)
- NF1 (neurofibromin 1)
- NPM1 (nucleophosmin 1)
- PAG1 (phosphoprotein membrane anchor with glycosphingolipid microdomains 1)
- PDCD1LG2 (programmed cell death 1 ligand 2)
- PIK3CD (phosphatidylinositol-4,5-bisphosphate 3-kinase catalytic subunit delta)
- PPP2R1A (protein phosphatase 2 scaffold subunit Aalpha)
- PTPN2 (protein tyrosine phosphatase non-receptor type 2)
- RARA (retinoic acid receptor alpha)
- ROS1 (ROS proto-oncogene 1, receptor tyrosine kinase)
- SDHC (succinate dehydrogenase complex subunit C)
- SMAD4 (SMAD family member 4)
- SOX2 (SRY-box transcription factor 2)
- STAT6 (signal transducer and activator of transcription 6)
- SUZ12 (SUZ12 polycomb repressive complex 2 subunit)
- TLE1 (TLE family member 1, transcriptional corepressor)
- TOP2A (DNA topoisomerase II alpha)
- TSC1 (TSC complex subunit 1)
- UNC13D (unc-13 homolog D)
- XPO1 (exportin 1)

Gene set: PMC8503644-DataSheet 1.doc-1-ABL1 ABL1
Study: PMC8503644
